negative regulation of mesoderm development
Homo sapiens, miEAA, miRPathDB GO Biological process mature

microRNAs (2):
hsa-miR-29a-3p, hsa-miR-758-3p
